TOTAL HIPPOCAMPAL VOLUME
Homo sapiens, Enrichr library GWAS Catalog 2025

Set type: genes mapped to variants associated with a trait
Resource: https://www.ebi.ac.uk/gwas

Genes (17):
- PARP11 (poly(ADP-ribose) polymerase family member 11)
- EEF1AKMT2 (EEF1A lysine methyltransferase 2)
- MAST4 (microtubule associated serine/threonine kinase family member 4)
- ATP1B3 (ATPase Na+/K+ transporting subunit beta 3)
- FAM53B (family with sequence similarity 53 member B)
- MSRB3 (methionine sulfoxide reductase B3)
- TFDP2 (transcription factor Dp-2)
- DPP4 (dipeptidyl peptidase 4)
- SLC4A10 (solute carrier family 4 member 10)
- WIF1 (Wnt inhibitory factor 1)
- RNFT2 (ring finger protein, transmembrane 2)
- TESC (tescalcin)
- HRK (harakiri, BCL2 interacting protein)
- LEMD3 (LEM domain containing 3)
- ASTN2 (astrotactin 2)
- ABRAXAS2 (abraxas 2, BRISC complex subunit)
- FBXW8 (F-box and WD repeat domain containing 8)
